GLI2 (GLI family zinc finger 2)
Homo sapiens, ChEA3 tissue library, skin

Content: genes co-expressed with the factor in samples of this tissue

Co-expressed genes (300):
LHX2, MYCN, MPPED1, FAT3, FXYD6, MEX3A, GRIK3, CDH22, PLEKHG4B, KIF12, LGR5, HUNK, PCNT, SOX13, INHBB, TSPAN18, FOXO6, PLCH1, GS1-69O6.1, KALRN, LRRTM4, GLI1, FOXI3, ADAMTS3, YBX1P1,
EDAR, GAGE12E, RP4-668E10.2, RP11-123G9.1, FBN3, BACH2, GPR161, PTCH1, H3P6, GRM1, SOSTDC1, CARS1P2, ZNF532, LMX1B, TSHR, SMARCC1, RGMA, MARCHF11, TMEM200C, PCDHGB1, CUX2, ZMIZ1, TMEM179, TOMM22P6, OR5BH1P,
SFRP5, MMP12, MAGI1, CBX1, PCDHB5, SLC8A3, QRSL1P1, SEPTIN3, TRAPPC13P1, OR7E115P, WFIKKN2, FNBP1L, HIGD1AP6, SETBP1, NTRK3, CREB5, RP11-629O19.1, CHCHD7, BMP5, NASP, MTND4LP14, STAC2, KIAA1549, DCUN1D2, ADGRB1,
NINL, JCHAINP1, PCDH11X, PCDH8, SOBP, COL27A1, TDRD5, MTRNR2L2, VCAN, RGS6, DCC, DPYSL5, RP11-114N19.5, EDIL3, PLEKHG2, ZNF423, MSI1, RP11-352B15.5, EPCIP, AC012501.3, SPSB4, CLASP1, BGN, PTPRN2, HEPH,
SHROOM2, ITSN1, ABCC12, RP11-98H4.4, SOX11, PEG10, TDRD12, SSBP3, RP5-1059H15.1, NES, MTRNR2L6, HLA-DRB7, FAM163B, GAGE12B, LRIG3, SRCAP, GBX2, RNF152, PIK3R3, ELFN1, XRCC1, SCAF4, IGDCC3, PCDHB12, TEAD2,
CRMP1, LRIG1, ST8SIA2, IGFBPL1, EFNB3, CCKBR, YBX1, SIGLEC20P, TUBA1A, TPO, AC009060.1, NCAM1, MAGED4B, RBFOX2, TMEM151B, RP11-448K10.1, MLC1, PRKX, MYH10, TNRC6C, CDH2, TRIM67, SOX3, NMNAT1P1, GLI3,
TSPEAR, KCNH8, GABBR1, RPL18AP2, HEYL, MATCAP1, SLCO2A1, ZFP69B, WNK1, ZMYM3, SEMA5B, TBX1, GTF2I, SLC7A8, NELL2, NMNAT2, KCNAB3, BOC, UCP2, SLC2A3P1, CRB2, LRP8, CACNG4, PCDHGB2, CELF3,
RERE, GFRA3, RP11-572C15.3, SORCS3, SYNGAP1, LRRTM3, CENPV, KCNQ2, LRRC4B, RP3-359N14.1, NXPH1, SMARCA4, MTRNR2L10, TSPYL4, RP11-313I2.5, DBN1, RP11-281B1.2, TUBB2B, RP11-216N14.5, IL17RD, RAB11FIP1P1, LRRC55, NCAN, DCHS1, TOX3,
BTBD17, APLP1, OGFOD3, POU3F4, CTNND2, LUC7L, CCDC34, AC080125.1, ARHGAP35, TCEAL5, PHLDB1, YBX1P6, AMER1, MED28P6, BHLHE41, ZNF618, HCFC1, SALL2, SDC2, CCDC177, RHBDL3, RP11-616L12.4, ABI2, GPRASP3P1, PCARE,
PURG, GATAD2B, AFF2, PLEKHA7, POM121C, KLHDC8A, AC005105.2, HIC2, PRTG, TTYH1, MTRNR2L1, POU3F2, EHMT2, RFX4, CNTFR, FGFR1, RP11-373A6.1, PSIP1, SOX1, YLPM1, SRF, CACNG7, MDK, APC2, ILF3,
GABRR2, RCOR2, NLGN3, FIGNL2, TCF3, CLDN19, PSD3, PNOC, GAP43, RP11-357J22.1, ABCB11, MARCKSL1, SPECC1L, WSCD1, CHRNB2, COL2A1, FREM1, SPATA31E1, BIN1, SLC6A6, TMEM121B, PLCG1, BNC2, SHD, AGPAT4,
PTPRD, EN2, FAM167A, HDAC2, KCNG3, APEX1, PCDH19, PTPRZ1, HNRNPUP1, YTHDF1P1, ENTREP2, POU6F2, CACHD1, PLEKHO1, GLP1R, ITGB1P1, DPYSL4, DVL3, MTCL1, PNN, HPCAL4, MAGED1, KIF26A, SH3GL3, HNRNPUL1
